# Cytosolic 4fe-4s assembly targeting complex (CTC)

Organism: Drosophila melanogaster
Source: FlyBase gene groups

Members (4):
- CG17683 (uncharacterized protein)
- Ciao1 (Ciao1)
- galla-2 (galla-2)
- Mms19 (Mms19)

Identifier: FBgg0002075
